Organism: Homo sapiens
Source: miRecords validated targets

Validated targets (2):
- CDKN1A (cyclin dependent kinase inhibitor 1A): PMID 18941111
- TP53INP1 (tumor protein p53 inducible nuclear protein 1): PMID 18941111

microRNA: miR-17-19b-1
